Gene set: Uterine_endometrium (part 1 of 4)
Species: Homo sapiens
Database: Enrichr library Jensen TISSUES
Set type: genes or proteins expressed in a tissue or cell type
Resource: http://tissues.jensenlab.org/

Genes (11301):
61E3, A-575C2, A2A3Q1, A2BGT6, A2M, A4D104, A4D1Z2, A4GALT, A6NFM0, A8MUH5, A8MZ04, AACS, AADACL4, AADAT, AAGAB, AAK1, AAMDC, AAMP, AARD, AARS1, AARS2, AASDH, AASDHPPT, AASS, AATF,
ABAT, ABCA10, ABCA12, ABCA2, ABCA3, ABCA5, ABCA7, ABCA9, ABCB10, ABCB4, ABCB5, ABCB7, ABCB8, ABCB9, ABCC1, ABCC10, ABCC11, ABCC12, ABCC3, ABCC8, ABCC9, ABCD2, ABCD3, ABCD4, ABCE1,
ABCF2, ABCF3, ABCG1, ABCG2, ABCG4, ABCG5, ABCG8, ABHD1, ABHD10, ABHD11, ABHD12B, ABHD13, ABHD14B, ABHD15, ABHD16B, ABHD18, ABHD2, ABHD3, ABHD4, ABHD5, ABHD8, ABI1, ABI3BP, ABL1, ABL2,
ABLIM1, ABLIM3, ABR, ABRA, ABRACL, ABRAXAS2, ABTB1, AC002321, ACAA1, ACAA2, ACACA, ACACB, ACAD8, ACAD9, ACADL, ACADM, ACADS, ACADVL, ACAP1, ACAP2, ACAP3, ACAT1, ACAT2, ACBD3, ACBD4,
ACBD5, ACBD6, ACCS, ACD, ACE, ACER1, ACER2, ACHE, ACIN1, ACKR2, ACKR3, ACLY, ACO1, ACO2, ACOD1, ACOT1, ACOT12, ACOT13, ACOT2, ACOT6, ACOT7, ACOT8, ACOT9, ACOX1, ACOX2,
ACOX3, ACOXL, ACP1, ACP7, ACSBG1, ACSBG2, ACSF2, ACSF3, ACSL1, ACSL3, ACSL4, ACSL5, ACSM3, ACSM4, ACSM5, ACSS2, ACSS3, ACTA1, ACTA2, ACTB, ACTBL2, ACTC1, ACTG1, ACTG2, ACTL6A,
ACTL6B, ACTL7B, ACTL8, ACTL9, ACTN1, ACTN2, ACTN4, ACTR1A, ACTR2, ACTR3, ACTR3B, ACTR6, ACVR1, ACVR1C, ACVR2A, ACVR2B, ACY1, ACYP1, ADA, ADA2, ADAD1, ADAD2, ADAM10, ADAM12, ADAM15,
ADAM17, ADAM22, ADAM23, ADAM29, ADAM8, ADAM9, ADAMDEC1, ADAMTS10, ADAMTS13, ADAMTS14, ADAMTS15, ADAMTS18, ADAMTS19, ADAMTS2, ADAMTS20, ADAMTS3, ADAMTS4, ADAMTS5, ADAMTS6, ADAMTS7, ADAMTS9, ADAMTSL2, ADAMTSL3, ADAMTSL4, ADAMTSL5,
ADAR, ADARB1, ADARB2, ADAT1, ADAT2, ADAT3, ADCK1, ADCK2, ADCK5, ADCY1, ADCY10, ADCY2, ADCY3, ADCY4, ADCY5, ADCY6, ADCY7, ADCY8, ADCY9, ADD1, ADD2, ADD3, ADGB, ADGRA3, ADGRB1,
ADGRB3, ADGRD1, ADGRF1, ADGRF2P, ADGRF3, ADGRF4, ADGRG3, ADGRG4, ADGRG5, ADGRG7, ADGRL1, ADGRL3, ADH5, ADI1, ADIG, ADIPOQ, ADK, ADM, ADM2, ADNP, ADPGK, ADPRH, ADPRM, ADPRS, ADRM1,
ADSL, ADSS2, AEBP1, AEBP2, AFAP1, AFAP1L1, AFAP1L2, AFDN, AFF2, AFF3, AFG1L, AFG2A, AFG3L2, AFP, AFTPH, AGA, AGAP1, AGAP2, AGAP3, AGBL1, AGBL2, AGBL3, AGBL5, AGFG1, AGGF1,
AGK, AGL, AGMO, AGO2, AGO4, AGPAT2, AGPAT4, AGPAT5, AGPS, AGR2, AGR3, AGRN, AGRP, AGTPBP1, AGTRAP, AHCTF1, AHCY, AHCYL1, AHDC1, AHNAK, AHNAK2, AHR, AHSA1, AHSA2P, AHSG,
AIDA, AIF1L, AIFM1, AIFM3, AIG1, AIM2, AIMP1, AIMP2, AIP, AIRE, AIRIM, AJAP1, AJM1, AJUBA, AK1, AK2, AK4, AK5, AK7, AK8, AK9, AKAIN1, AKAP1, AKAP10, AKAP12,
AKAP13, AKAP17A, AKAP19, AKAP7, AKAP8, AKAP8L, AKAP9, AKIRIN1, AKNAD1, AKR1A1, AKR1B1, AKR1C3, AKR1E2, AKR7A2, AKT1, AKT1S1, AKT2, AKT3, AKTIP, AL137798, AL354898, AL583828, AL592170, ALAD, ALAS1,
ALB, ALCAM, ALDH16A1, ALDH18A1, ALDH1A1, ALDH1A2, ALDH1A3, ALDH1B1, ALDH1L1, ALDH1L2, ALDH3A1, ALDH3A2, ALDH4A1, ALDH5A1, ALDH6A1, ALDH7A1, ALDH9A1, ALDOA, ALDOB, ALG1, ALG12, ALG13, ALG1L1P, ALG2, ALG5,
ALG8, ALG9, ALK, ALKAL1, ALKBH1, ALKBH2, ALKBH3, ALKBH4, ALKBH5, ALKBH7, ALKBH8, ALLC, ALMS1, ALOX12, ALOX15, ALOX5, ALOXE3, ALPG, ALPK1, ALPK2, ALPK3, ALPL, ALPP, ALS2, ALS2CL,
ALX1, ALYREF, AMBP, AMBRA1, AMD1, AMDHD1, AMELX, AMELY, AMER3, AMFR, AMH, AMIGO1, AMIGO2, AMN, AMOTL2, AMPD2, AMPD3, AMPH, AMT, AMZ1, AMZ2, ANAPC1, ANAPC10, ANAPC11, ANAPC13,
ANAPC15, ANAPC16, ANAPC2, ANAPC4, ANAPC5, ANAPC7, ANGPT1, ANGPT4, ANGPTL1, ANGPTL2, ANGPTL6, ANK1, ANK2, ANK3, ANKAR, ANKEF1, ANKFY1, ANKIB1, ANKK1, ANKMY1, ANKMY2, ANKRD10, ANKRD11, ANKRD12, ANKRD13A,
ANKRD13B, ANKRD13C-DT, ANKRD13D, ANKRD16, ANKRD17, ANKRD18A, ANKRD18B, ANKRD20A2P, ANKRD20A4P, ANKRD22, ANKRD23, ANKRD24, ANKRD26, ANKRD29, ANKRD30A, ANKRD30B, ANKRD31, ANKRD33, ANKRD33B, ANKRD34A, ANKRD34C, ANKRD35, ANKRD39, ANKRD40, ANKRD49,
ANKRD50, ANKRD52, ANKRD53, ANKRD55, ANKRD6, ANKRD61, ANKRD7, ANKS1A, ANKS1B, ANKS3, ANKS4B, ANKS6, ANKUB1, ANKZF1, ANLN, ANO10, ANO2, ANO3, ANO6, ANO9, ANP32A, ANPEP, ANTKMT, ANXA1, ANXA10,
ANXA11, ANXA13, ANXA2, ANXA2R, ANXA3, ANXA4, ANXA5, ANXA6, ANXA7, ANXA9, AOAH, AOC3, AOPEP, AOX1, AP1AR, AP1G1, AP1G2, AP1M1, AP1S1, AP1S2, AP2A1, AP2A2, AP2B1, AP3B1, AP3M2,
AP3S1, AP4B1, AP4E1, AP4S1, AP5M1, AP5S1, AP5Z1, APAF1, APBA1, APBA2, APBB2, APC, APCDD1, APCS, APEH, APEX1, APH1A, API5, APIP, APLF, APLP1, APLP2, APMAP, APOA4, APOBEC3A,
APOBEC3C, APOBEC3D, APOBEC3G, APOBEC4, APOBR, APOE, APOH, APOL2, APOL4, APOL5, APOL6, APOLD1, APOO, APP, APPL1, APPL2, APRT, APTX, AQP1, AQP11, AQP3, AR, ARAP1, ARAP2, ARAP3,
ARB2A, ARC, ARCN1, AREG, ARF1, ARF6, ARFGAP1, ARFGAP2, ARFGAP3, ARFGEF1, ARFGEF2, ARFGEF3, ARFIP1, ARFIP2, ARFRP1, ARG1, ARG2, ARGLU1, ARHGAP1, ARHGAP10, ARHGAP11A, ARHGAP12, ARHGAP15, ARHGAP17, ARHGAP18,
ARHGAP19, ARHGAP20, ARHGAP21, ARHGAP22, ARHGAP23, ARHGAP24, ARHGAP26, ARHGAP32, ARHGAP33, ARHGAP35, ARHGAP36, ARHGAP39, ARHGAP40, ARHGAP42, ARHGAP44, ARHGAP5, ARHGAP6, ARHGAP9, ARHGDIA, ARHGDIB, ARHGEF1, ARHGEF10L, ARHGEF11, ARHGEF12, ARHGEF15,
ARHGEF16, ARHGEF17, ARHGEF18, ARHGEF2, ARHGEF25, ARHGEF28, ARHGEF3, ARHGEF33, ARHGEF35, ARHGEF38, ARHGEF39, ARHGEF5, ARHGEF7, ARID1A, ARID1B, ARID3A, ARID3B, ARID5A, ARID5B, ARIH1, ARK2C, ARK2N, ARL10, ARL11, ARL13A,
ARL13B, ARL14EP, ARL2, ARL2BP, ARL3, ARL4D, ARL5A, ARL5B, ARL6, ARL6IP1, ARL6IP4, ARL6IP5, ARL8A, ARL8B, ARLN, ARMC1, ARMC10, ARMC3, ARMC5, ARMC6, ARMC7, ARMC8, ARMC9, ARMCX1, ARMCX2,
ARMCX3, ARMCX4, ARMCX6, ARMH1, ARMH3, ARMH4, ARNT, ARNT2, ARPC2, ARPC3, ARPC5, ARPC5L, ARPIN, ARRDC1-AS1, ARRDC4, ARRDC5, ARSA, ARSB, ARSD, ARSF, ARSK, ART1, ART4, ARVCF, AS3MT,
ASAH1, ASAP1, ASAP2, ASB10, ASB11, ASB13, ASB15, ASB2, ASB3, ASB5, ASB6, ASB7, ASB9, ASCC2, ASCC3, ASCL3, ASH2L, ASIC4, ASL, ASMTL, ASNSD1, ASPA, ASPDH, ASPH, ASPHD1,
ASPM, ASPN, ASPRV1, ASPSCR1, ASRGL1, ASS1, ASTE1, ASTL, ASTN2, ASXL3, ATAD2, ATAD2B, ATAD3A, ATAD3B, ATE1, ATF1, ATF2, ATF3, ATF5, ATF7IP, ATG10, ATG12, ATG14, ATG2B, ATG3,
ATG4A, ATG4B, ATG4C, ATG5, ATG7, ATG9A, ATIC, ATL1, ATM, ATMIN, ATN1, ATOH7, ATOSA, ATOSB, ATP10A, ATP10D, ATP11B, ATP13A1, ATP13A2, ATP13A3, ATP13A4, ATP13A5, ATP1A1, ATP1A4, ATP1B1,
ATP1B2, ATP1B3, ATP1B4, ATP23, ATP2A2, ATP2A3, ATP2B1, ATP2B2, ATP2B4, ATP2C1, ATP2C2, ATP4B, ATP5F1A, ATP5F1B, ATP5F1C, ATP5F1D, ATP5IF1, ATP5MC2, ATP5ME, ATP5MG, ATP5MJ, ATP5PB, ATP5PD, ATP5PF, ATP5PO,
ATP6AP1, ATP6AP1L, ATP6AP2, ATP6V0A1, ATP6V0A2, ATP6V0B, ATP6V0D2, ATP6V1A, ATP6V1B1, ATP6V1B2, ATP6V1E1, ATP6V1F, ATP6V1G1, ATP6V1H, ATP7A, ATP7B, ATP8A1, ATP8B1, ATP8B2, ATP8B4, ATP9A, ATP9B, ATPAF1, ATPAF2, ATR,
ATRIP, ATRN, ATRX, ATXN1, ATXN10, ATXN2, ATXN2L, ATXN3, ATXN3L, ATXN7L1, ATXN7L2, ATXN7L3, AUH, AUP1, AURKA, AURKAIP1, AURKB, AURKC, AUTS2, AVEN, AVL9, AVPI1, AVPR1B, AVPR2, AXDND1,
AXIN1, AXIN2, AXL, AZGP1, AZI2, AZIN1, AZIN2, B2M, B3GALNT1, B3GALNT2, B3GALT5, B3GAT1, B3GAT2, B3GAT3, B3GLCT, B3GNT3, B3GNT7, B3GNT9, B4DH84, B4DUG6, B4GALNT1, B4GALNT2, B4GALNT3, B4GALNT4, B4GALT1,
B4GALT2, B4GALT3, B4GALT4, B4GALT6, B4GALT7, B5MC12, B8ZZ63, B8ZZR3, B8ZZY5, B9A019, B9D1, B9D2, BAALC, BACE1, BACE2, BACH1, BACH2, BAD, BAG1, BAG2, BAG3, BAG4, BAG5, BAG6, BAHCC1,
BAHD1, BAIAP2, BAIAP2L1, BAIAP2L2, BAIAP3, BAK1, BAMBI, BANF1, BANF2, BANK1, BAP1, BARD1, BARHL1, BARHL2, BASP1, BATF2, BAX, BAZ1A, BAZ1B, BAZ2B, BBC3, BBLN, BBOF1, BBOX1, BBS2,
BBS4, BBS5, BBS9, BBX, BCAM, BCAP29, BCAP31, BCAR1, BCAR3, BCAS3, BCAS4, BCAT1, BCAT2, BCDIN3D, BCHE, BCKDHA, BCKDHB, BCKDK, BCL10, BCL11A, BCL2, BCL2L10, BCL2L11, BCL2L12, BCL2L13,
BCL2L14, BCL2L15, BCL2L2, BCL6, BCL7A, BCL7B, BCL7C, BCL9, BCLAF1, BCO2, BCORL1, BCR, BCS1L, BDH1, BDH2, BDKRB1, BDNF, BEAN1, BECN1, BEGAIN, BEND3, BEND4, BEND5, BEND6, BEST3,
BET1L, BEX1, BEX2, BEX3, BEX4, BFAR, BFSP1, BGN, BHLHA9, BHLHE23, BICC1, BICD1, BICD2, BICDL2, BICRA, BICRAL, BID, BIK, BIN1, BIN3, BIRC2, BIRC5, BIRC7, BIRC8, BKGD,
BLACE, BLM, BLMH, BLNK, BLOC1S4, BLOC1S6, BLTP1, BLTP2, BLTP3A, BLTP3B, BLVRA, BLVRB, BLZF1, BMAL1, BMERB1, BMF, BMI1, BMP1, BMP2K, BMP3, BMP4, BMP6, BMPER, BMPR1A, BMPR1B,
BMPR2, BMX, BNIP1, BNIP2, BNIP3, BNIP3L, BNIPL, BOC, BOD1, BOD1L1, BOLA1, BOLA2, BOLA3, BORA, BORCS5, BORCS6, BORCS7, BPHL, BPIFB3, BPIFB6, BPIFC, BPNT1, BPNT2, BRAF, BRAP,
BRAT1, BRCA1, BRD10, BRD3, BRD4, BRD7, BRD8, BRD9, BRDT, BRF2, BRI3BP, BRICD5, BRIP1, BRIX1, BRME1, BRMS1, BRMS1L, BROX, BRPF1, BRPF3, BRWD1, BRWD3, BSCL2, BSDC1, BSG,
BSPH1, BSPRY, BST2, BSX, BTAF1, BTBD10, BTBD3, BTBD7, BTBD8, BTBD9, BTF3, BTF3L4, BTG1, BTK, BTN3A1, BTN3A2, BTN3A3, BTNL9, BTRC, BUB1, BUB1B, BUB3, BUD13, BUD23, BUD31,
BYSL, BZW1, BZW2, C10orf55, C10orf62, C10orf71, C10orf90, C10orf95, C11orf24, C11ORF48, C11orf52, C11orf65, C11orf68, C11orf86, C11orf87, C11orf96, C12orf42, C12orf43, C12orf57, C12orf60, C12orf76, C14orf119, C14orf39, C14orf93, C15orf32,
C15orf62, C16orf46, C16orf54, C16orf78, C16orf86, C16orf89, C16orf96, C17orf100, C17orf75, C17orf78, C18orf32, C18orf54, C18orf63, C19orf12, C19orf18, C19orf38, C19orf44, C19orf53, C19orf81, C1D, C1GALT1, C1GALT1C1, C1orf116, C1orf159, C1orf162,
C1orf174, C1orf185, C1orf198, C1orf21, C1orf220, C1orf226, C1orf35, C1orf50, C1orf52, C1orf54, C1orf87, C1QA, C1QBP, C1QL2, C1QTNF1, C1QTNF12, C1QTNF2, C1QTNF6, C1QTNF7, C20orf144, C20orf202, C20orf96, C21orf140, C21orf58, C21orf91,
C22orf15, C22orf23, C2CD2, C2CD2L, C2CD3, C2CD4B, C2CD5, C2orf69, C2orf80, C3, C3AR1, C3orf18, C3orf38, C3orf52, C3orf62, C3orf70, C4BPA, C4orf36, C5AR1, C5orf15, C5orf22, C5orf24, C5orf34, C5orf52, C5orf58,
C5orf63, C6, C6orf118, C6orf132, C6orf136, C6orf163, C6orf52, C6orf58, C6orf62, C6orf89, C7, C7orf25, C7orf57, C8orf33, C8orf34, C8orf44, C8orf48, C8orf58, C8orf76, C8orf82, C9, C9J9V8, C9JKK2, C9orf163, C9orf40,
C9orf43, C9orf72, C9orf78, CA12, CA13, CA5B, CA7, CAAP1, CAB39, CAB39L, CABCOCO1, CABIN1, CABP1, CABP5, CABP7, CACFD1, CACHD1, CACNA1B, CACNA1D, CACNA1E, CACNA1G, CACNA1H, CACNA1S, CACNA2D1, CACNB1,
CACNB2, CACNG1, CACNG3, CACNG5, CACTIN, CACYBP, CAD, CADM1, CADM2, CADM4, CAGE1, CALB2, CALCOCO1, CALCOCO2, CALD1, CALHM2, CALHM3, CALHM4, CALHM5, CALHM6, CALM1, CALML3, CALML4, CALML6, CALN1,
CALR, CALU, CAMK1D, CAMK1G, CAMK2A, CAMK2D, CAMK2G, CAMK4, CAMKK1, CAMKK2, CAMLG, CAMSAP1, CAMSAP2, CAMTA1, CAND1, CAND2, CANT1, CANX, CAP1, CAPG, CAPN1, CAPN10, CAPN13, CAPN14, CAPN3,
CAPN6, CAPN7, CAPN8, CAPN9, CAPNS1, CAPRIN1, CAPRIN2, CAPS, CAPS2, CAPSL, CAPZA1, CAPZA2, CAPZA3, CAPZB, CARD10, CARD11, CARD14, CARD16, CARD19, CARD6, CARD8, CARF, CARHSP1, CARM1, CARMIL1,
CARMIL2, CARNMT1, CARS1, CARS2, CARTPT, CASC3, CASK, CASP1, CASP10, CASP16P, CASP2, CASP3, CASP4, CASP5, CASP6, CASP8, CASP9, CASQ1, CASQ2, CASS4, CAST, CASTOR2, CASZ1, CAT, CATIP,
CATSPERB, CATSPERE, CATSPERG, CATSPERQ, CATSPERT, CATSPERZ, CAV1, CAV2, CAVIN1, CAVIN3, CAVIN4, CBFA2T2, CBL, CBLB, CBLL1, CBR1, CBR3, CBR4, CBX1, CBX2, CBX3, CBX4, CBX5, CBX7, CBX8,
CC2D1A, CCAR1, CCAR2, CCBE1, CCDC102A, CCDC102B, CCDC106, CCDC110, CCDC112, CCDC117, CCDC12, CCDC120, CCDC121, CCDC122, CCDC124, CCDC125, CCDC127, CCDC134, CCDC136, CCDC138, CCDC14, CCDC140, CCDC141, CCDC144A, CCDC144NL,
CCDC146, CCDC149, CCDC15, CCDC150, CCDC152, CCDC154, CCDC157, CCDC158, CCDC159, CCDC160, CCDC167, CCDC170, CCDC171, CCDC172, CCDC174, CCDC175, CCDC178, CCDC18, CCDC181, CCDC182, CCDC184, CCDC185, CCDC186, CCDC190, CCDC191,
CCDC198, CCDC25, CCDC27, CCDC28A, CCDC28B, CCDC34, CCDC38, CCDC40, CCDC42, CCDC43, CCDC47, CCDC50, CCDC51, CCDC57, CCDC6, CCDC61, CCDC63, CCDC68, CCDC69, CCDC7, CCDC70, CCDC73, CCDC77, CCDC78, CCDC8,
CCDC80, CCDC81, CCDC82, CCDC83, CCDC85A, CCDC85B, CCDC86, CCDC88B, CCDC88C, CCDC89, CCDC9, CCDC90B, CCDC91, CCDC92, CCDC93, CCDC97, CCDC9B, CCK, CCKAR, CCKBR, CCL14, CCL17, CCL2, CCL23, CCL4,
CCM2, CCN1, CCN2, CCN4, CCNA2, CCNB1, CCNB2, CCNB3, CCNC, CCND2, CCNDBP1, CCNE1, CCNG1, CCNG2, CCNI, CCNI2, CCNJL, CCNL1, CCNL2, CCNP, CCNT1, CCNT2, CCNY, CCNYL1, CCP110,
CCR6, CCR9, CCRL2, CCS, CCSAP, CCSER1, CCSER2, CCT2, CCT3, CCT4, CCT5, CCT6A, CCT6B, CCT7, CCT8, CCT8L2, CCZ1B, CD101, CD14, CD151, CD164, CD180, CD1A, CD2, CD200,
CD226, CD244, CD247, CD248, CD276, CD2AP, CD2BP2, CD300A, CD300C, CD300LD, CD300LG, CD33, CD34, CD36, CD37, CD3G, CD4, CD44, CD46, CD47, CD53, CD55, CD59, CD6, CD63,
CD74, CD79A, CD79B, CD81, CD82, CD86, CD8B, CD9, CD99, CD99L2, CDAN1, CDC123, CDC14A, CDC14B, CDC16, CDC20, CDC20B, CDC23, CDC25A, CDC25B, CDC25C, CDC26, CDC27, CDC34, CDC37,
CDC37L1, CDC42, CDC42BPG, CDC42EP2, CDC42EP3, CDC42EP4, CDC42SE1, CDC42SE2, CDC45, CDC50B, CDC5L, CDC6, CDC7, CDC73, CDCA2, CDCA7, CDCA7L, CDCA8, CDCP1, CDH1, CDH10, CDH11, CDH18, CDH2, CDH20,
CDH22, CDH23, CDH26, CDH3, CDH4, CDH5, CDH6, CDH7, CDH9, CDHR1, CDHR2, CDHR4, CDIN1, CDIP1, CDK1, CDK11A, CDK12, CDK14, CDK15, CDK16, CDK17, CDK19, CDK20, CDK2AP1, CDK4,
CDK5, CDK5RAP2, CDK5RAP3, CDK6, CDK7, CDK9, CDKAL1, CDKL2, CDKL3, CDKL5, CDKN1B, CDKN1C, CDKN2A, CDKN2AIP, CDKN2B, CDKN2C, CDKN2D, CDKN3, CDON, CDPF1, CDR2, CDR2L, CDS1, CDS2, CDT1,
CDV3, CDYL, CDYL2, CEACAM16, CEACAM19, CEACAM21, CEACAM4, CEACAM7, CEBPB, CEBPZ, CEBPZOS, CECR2, CELF1, CELSR2, CELSR3, CEMIP2, CEMP1, CENATAC, CENPA, CENPB, CENPBD1P, CENPF, CENPH, CENPI, CENPL,
CENPM, CENPP, CENPU, CENPV, CEP104, CEP112, CEP126, CEP128, CEP131, CEP15, CEP152, CEP162, CEP164, CEP170, CEP170B, CEP19, CEP192, CEP20, CEP290, CEP295, CEP350, CEP44, CEP57, CEP57L1, CEP68,
CEP70, CEP72, CEP76, CEP78, CEP83, CEP85, CEP85L, CEP97, CERKL, CERS2, CERS3, CERS4, CERS5, CES1, CES2, CES3, CES4A, CES5A, CETN1, CETN2, CETN3, CFAP107, CFAP119, CFAP144, CFAP144P1,
CFAP157, CFAP184, CFAP20, CFAP221, CFAP251, CFAP263, CFAP299, CFAP300, CFAP36, CFAP410, CFAP418, CFAP45, CFAP46, CFAP47, CFAP52, CFAP53, CFAP54, CFAP57, CFAP61, CFAP70, CFAP90, CFAP92, CFAP97, CFAP97D1, CFB,
CFDP1, CFH, CFI, CFL1, CFLAR, CFTR, CGAS, CGGBP1, CGN, CGNL1, CGREF1, CGRRF1, CHAC1, CHADL, CHAF1A, CHAF1B, CHAMP1, CHCHD1, CHCHD2, CHCHD3, CHCHD5, CHCHD6, CHCHD7, CHD1, CHD1L,
CHD2, CHD3, CHD4, CHD5, CHD7, CHD9, CHDH, CHEK2, CHERP, CHGB, CHI3L2, CHIC1, CHIC2, CHID1, CHIT1, CHKA, CHLSN, CHM, CHML, CHMP1A, CHMP2A, CHMP4B, CHMP4C, CHMP6, CHMP7,
CHN2, CHODL, CHORDC1, CHP1, CHP2, CHPF, CHPF2, CHPT1, CHRD, CHRDL1, CHRDL2, CHRM2, CHRM3, CHRM4, CHRNA1, CHRNA3, CHRNA4, CHRNA5, CHRNA7, CHRNB1, CHRNB3, CHST10, CHST11, CHST12, CHST15,
CHST2, CHST3, CHST7, CHST8, CHST9, CHSY3, CHTF8, CHTOP, CHUK, CHURC1-FNTB, CIAO1, CIAO2A, CIAO2B, CIAO3, CIAPIN1, CIART, CIB1, CIB3, CIB4, CIBAR1, CIBAR2, CIC, CIDEB, CIDEC, CIITA,
CILP, CIMAP1A, CIMAP2, CIMAP3, CIMIP2A, CIMIP2C, CIMIP5, CIMIP6, CIP2A, CIPC, CIROZ, CISD1, CISD2, CISD3, CISH, CIT, CITED2, CITED4, CIZ1, CKAP2, CKAP2L, CKAP4, CKAP5, CKB, CKMT1B,
CKS2, CLASP1, CLASRP, CLBA1, CLCA4, CLCC1, CLCF1, CLCN2, CLCN3, CLCN4, CLCN6, CLCN7, CLDN1, CLDN10, CLDN11, CLDN12, CLDN15, CLDN18, CLDN3, CLDN4, CLDN5, CLDN6, CLDN7, CLDN8, CLDN9,
CLDND1, CLDND2, CLEC11A, CLEC16A, CLEC18A, CLEC18B, CLEC18C, CLEC1A, CLEC2B, CLEC2D, CLEC3A, CLEC3B, CLEC4C, CLEC4D, CLEC4E, CLEC4F, CLEC4M, CLGN, CLHC1, CLIC3, CLIC4, CLIC6, CLINT1, CLIP1, CLIP2,
CLIP3, CLK2, CLK3, CLK4, CLMN, CLMP, CLN5, CLNK, CLNS1A, CLOCK, CLP1, CLPB, CLPP, CLPSL2, CLPTM1L, CLPX, CLRN1, CLRN2, CLRN3, CLSTN1, CLSTN3, CLTA, CLTB, CLTC, CLU,
CLUL1, CLXN, CLYBL, CMAS, CMBL, CMC2, CMC4, CMKLR2, CMPK1, CMPK2, CMSS1, CMTM1, CMTM2, CMTM4, CMTM6, CMTR1, CMTR2, CMYA5, CNBD1, CNBD2, CNDP2, CNGA2, CNIH1, CNIH2, CNIH4,
CNKSR2, CNKSR3, CNMD, CNN3, CNNM1, CNNM3, CNNM4, CNOT1, CNOT10, CNOT12, CNOT3, CNOT4, CNOT8, CNOT9, CNPY2, CNPY3, CNPY4, CNR1, CNR2, CNRIP1, CNST, CNTD1, CNTF, CNTFR, CNTLN,
CNTN2, CNTN3, CNTN5, CNTN6, CNTNAP1, CNTRL, CNTROB, COA1, COA3, COA4, COA6, COA7, COASY, COBL, COBLL1, COG1, COG3, COG4, COG5, COG6, COG7, COG8, COL10A1, COL12A1, COL13A1,
COL14A1, COL15A1, COL16A1, COL17A1, COL18A1, COL19A1, COL1A1, COL1A2, COL20A1, COL21A1, COL22A1, COL23A1, COL24A1, COL25A1, COL3A1, COL4A1, COL4A2, COL5A1, COL6A2, COL8A1, COL9A3, COLEC10, COLEC11, COLGALT1, COLGALT2,
COMMD1, COMMD2, COMMD3, COMMD8, COMMD9, COMT, COMTD1, COPA, COPB1, COPB2, COPE, COPG1, COPRS, COPS2, COPS3, COPS4, COPS5, COPS6, COPS7A, COPS7B, COPZ1, COPZ2, COQ10B, COQ3, COQ4,
COQ5, COQ6, COQ7, COQ8A, COQ8B, COQ9, CORO1A, CORO1B, CORO1C, CORO2A, CORO7-PAM16, COX10, COX11, COX15, COX17, COX18, COX20, COX4I1, COX4I2, COX5A, COX5B, COX6A1, COX6A1P2, COX6B1, COX6C,
COX7B, COX7C, COX8A, COX8C, CP, CPA3, CPA4, CPA5, CPAMD8, CPB2, CPD, CPE, CPEB1, CPEB4, CPED1, CPLANE1, CPLANE2, CPM, CPN1, CPN2, CPNE3, CPNE7, CPNE8, CPSF2, CPSF3,
CPSF4L, CPSF6, CPSF7, CPT1A, CPT1B, CPT2, CPVL, CR1, CRABP1, CRACD, CRACDL, CRACR2A, CRACR2B, CRADD, CRAMP1, CRB3, CRBN, CREB1, CREB3L1, CREB3L3, CREB3L4, CREBBP, CREBL2, CREBZF, CRELD1,
CRELD2, CRH, CRHBP, CRHR2, CRIP2, CRIP3, CRIPT, CRISP1, CRISPLD1, CRISPLD2, CRKL, CRLF1, CRLF3, CROT, CRP, CRPPA, CRTAC1, CRTAM, CRTAP, CRTC1, CRTC2, CRTC3, CRX, CRY1, CRY2,
CRYAB, CRYBA2, CRYBB3, CRYBG1, CRYBG2, CRYGN, CRYL1, CRYM, CRYZ, CRYZL1, CS, CSAD, CSDC2, CSDE1, CSE1L, CSF1R, CSF2RA, CSF2RB, CSF3, CSF3R, CSGALNACT2, CSK, CSKMT, CSMD2, CSMD3,
CSNK1A1, CSNK1D, CSNK1E, CSNK1G1, CSNK1G3, CSNK2A1, CSPG4, CSRNP2, CSRNP3, CSRP1, CSRP2, CST3, CST8, CST9, CSTB, CSTF1, CSTF2, CSTF3, CSTPP1, CT83, CTAGE1, CTAGE4, CTAGE8, CTBP1, CTBP2,
CTBS, CTC1, CTCF, CTDNEP1, CTDP1, CTDSP2, CTDSPL2, CTF1, CTH, CTHRC1, CTIF, CTNNA1, CTNNA2, CTNNA3, CTNNB1, CTNNBL1, CTNND1, CTNND2, CTPS1, CTPS2, CTSA, CTSB, CTSC, CTSD, CTSF,
CTSH, CTSS, CTSV, CTSZ, CTTN, CTTNBP2, CTTNBP2NL, CTU2, CTXN1, CTXN2, CUEDC1, CUL1, CUL2, CUL3, CUL4B, CUL5, CUL7, CUL9, CUTC, CUX2, CWC22, CWC25, CWC27, CWF19L1, CWH43,
CX3CL1, CXADR, CXCL11, CXCL12, CXCL13, CXCL14, CXCR1, CXCR5, CXorf38, CXorf58, CXXC1, CXXC5, CYB561, CYB5A, CYB5B, CYB5R1, CYB5R3, CYB5R4, CYBA, CYBC1, CYBRD1, CYC1, CYCS, CYFIP2, CYLC1,
CYLD, CYP1A1, CYP1B1, CYP20A1, CYP24A1, CYP27A1, CYP2B6, CYP2D6, CYP2R1, CYP2U1, CYP39A1, CYP46A1, CYP4F2, CYP4Z1, CYP7B1, CYREN, CYRIA, CYRIB, CYSLTR2, CYSRT1, CYTH2, CYTH3, CYTIP, D3DNK7, D6REZ9,
DAAM1, DAAM2, DAB1, DAB2, DACH1, DACH2, DACT1, DACT2, DAD1, DAG1, DALRD3, DAND5, DAO, DAP, DAP3, DAPK1, DAPK3, DAPL1, DAPP1, DARS1, DARS2, DAW1, DAZAP1, DBF4, DBF4B,
DBN1, DBNDD1, DBNDD2, DBNL, DBT, DBX1, DBX2, DCAF1, DCAF11, DCAF12L1, DCAF12L2, DCAF13, DCAF4, DCAF4L2, DCAF5, DCAF7, DCAF8, DCAF8L1, DCBLD1, DCBLD2, DCC, DCDC2, DCDC2C, DCHS1, DCHS2,
DCLK1, DCLK2, DCLK3, DCLRE1A, DCN, DCP1B, DCP2, DCPH1, DCPS, DCST1, DCTD, DCTN1, DCTN2, DCTN3, DCTN4, DCTN5, DCTN6, DCTPP1, DCUN1D2, DCUN1D3, DCUN1D4, DCUN1D5, DCXR, DDA1, DDAH1,
DDB1, DDB2, DDC, DDHD2, DDI2, DDIAS, DDIT4, DDIT4L, DDO, DDOST, DDRGK1, DDT, DDX1, DDX10, DDX17, DDX18, DDX19A, DDX19B, DDX20, DDX21, DDX23, DDX24, DDX25, DDX27, DDX39A,
DDX3X, DDX3Y, DDX4, DDX41, DDX42, DDX43, DDX46, DDX47, DDX49, DDX5, DDX50, DDX51, DDX52, DDX53, DDX55, DDX59, DDX6, DDX60, DDX60L, DEAF1, DECR1, DEDD2, DEF6, DEF8, DEFB107B,
DEFB112, DEFB114, DEFB121, DEFB129, DEFB131A, DEFB133, DEGS1, DEK, DELE1, DEMA1, DENND1B, DENND1C, DENND2A, DENND2B, DENND2D, DENND4B, DENND4C, DENND5A, DENND5B, DENND6B, DENR, DEPDC1B, DEPDC4, DEPDC5, DEPDC7,
DEPTOR, DERL1, DERL2, DERL3, DESI1, DEUP1, DEXI, DFFA, DFFB, DGAT1, DGCR8, DGKA, DGKD, DGKH, DGLUCY, DGUOK, DHAS1, DHCR7, DHDDS, DHFR, DHFR2, DHH, DHODH, DHPS, DHRS1,
DHRS11, DHRS12, DHRS3, DHRS7, DHRS7B, DHRS7C, DHRS9, DHTKD1, DHX15, DHX29, DHX32, DHX36, DHX37, DHX38, DHX40, DHX57, DHX58, DHX8, DHX9, DIABLO, DIAPH1, DIAPH2, DIAPH3, DICER1, DIDO1,
DIMT1, DIO2, DIP2B, DIP2C, DIP2C-AS1, DIPK1A, DIPK2A, DIPK2B, DIRAS2, DIRAS3, DIS3, DIS3L, DIS3L2, DISC1, DISP1, DISP2, DISP3, DKC1, DKFZP666M039, DKFZP667F0711, DKFZP779J2370, DKK1, DKK2, DKK3, DLAT,
DLD, DLEC1, DLEU1, DLG1, DLG4, DLGAP2, DLGAP4, DLGAP5, DLK1, DLL3, DLST, DLX2, DLX3, DLX4, DLX5, DLX6, DMAC2, DMAC2L, DMBT1, DMBX1, DMD, DMP1, DMRT1, DMRT2, DMRTA2,
DMRTB1, DMTF1, DMXL2, DNA2, DNAAF1, DNAAF10, DNAAF11, DNAAF2, DNAAF6, DNAH1, DNAH10, DNAH14, DNAH17, DNAH5, DNAH6, DNAH8, DNAI1, DNAI2, DNAI3, DNAI4, DNAI7, DNAJA1, DNAJA2, DNAJA3, DNAJA4,
DNAJB1, DNAJB11, DNAJB12, DNAJB13, DNAJB14, DNAJB2, DNAJB4, DNAJB7, DNAJB9, DNAJC1, DNAJC10, DNAJC12, DNAJC13, DNAJC14, DNAJC16, DNAJC17, DNAJC18, DNAJC2, DNAJC21, DNAJC24, DNAJC27, DNAJC28, DNAJC3, DNAJC4, DNAJC5,
DNAJC7, DNAJC8, DNAJC9, DNAL1, DNALI1, DNASE1L3, DNASE2, DNM1, DNM1L, DNM2, DNMT1, DNMT3A, DNMT3B, DNMT3L, DNPEP, DNPH1, DNTT, DNTTIP1, DOCK1, DOCK11, DOCK3, DOCK6, DOCK7, DOCK8, DOCK8-AS1,
DOCK9, DOHH, DOK1, DOK4, DOK6, DOK7, DOLPP1, DOP1A, DOP1B, DPAGT1, DPEP2, DPF2, DPH5, DPH7, DPM1, DPM3, DPP10, DPP7, DPP8, DPP9, DPPA2, DPPA4, DPPA5, DPY19L3, DPY19L4,
DPY30, DPYSL2, DPYSL4, DQX1, DR1, DRAM1, DRAM2, DRAP1, DRAXIN, DRC10, DRC11, DRC12, DRC2, DRC4, DRC5, DRC7, DRC8, DRC9, DRD1, DRD2, DRG1, DRG2, DRICH1, DSC1, DSC2,
DSCC1, DSCR8, DSE, DSG1, DSG2, DSG4, DSN1, DSPP, DST, DSTN, DSTYK, DTD2, DTHD1, DTL, DTNA, DTNB, DTNBP1, DTWD2, DTX1, DTX3, DTX4, DTYMK, DUOXA1, DUOXA2, DUS1L,
DUS2, DUS3L, DUS4L, DUSP1, DUSP10, DUSP12, DUSP13B, DUSP14, DUSP16, DUSP18, DUSP22, DUSP23, DUSP28, DUSP6, DUT, DUXB, DVL1, DVL2, DVL3, DYDC1, DYM, DYNC1H1, DYNC1I1, DYNC1I2, DYNC1LI1,
DYNC2H1, DYNC2I1, DYNC2I2, DYNC2LI1, DYNLRB1, DYNLRB2, DYNLT2B, DYNLT3, DYNLT5, DYRK1A, DYRK1B, DYRK2, DYRK4, DZANK1, DZIP1, DZIP1L, DZIP3, E2F1, E2F4, E7EMW9, E7EN36, E7ENX8, E7EP86, E7EPV4, E9PE83,
E9PJI5, E9PPY9, EAF2, EAPP, EARS2, EBAG9, EBI3, EBNA1BP2, EBPL, ECE1, ECH1, ECHDC1, ECHDC3, ECHS1, ECI1, ECI2, ECM2, ECPAS, ECSIT, ECT2L, EDA, EDA2R, EDAR, EDARADD, EDC3
